Organism: Homo sapiens
Source: Harmonizome dataset GeneRIF Biological Term Annotations
Set type: biological term
Association: gene-biological term associations from literature-supported statements describing functions of genes
Measurement: association by literature curation

Genes (46):
CCN1, CD44, CDKN1B, CXCR4, DIDO1, EDN1, ELN, ERBB3, FLT1, FN1, FPR3, GAL3ST2, GAST, HRH1, HSP90AA1, ICAM4, IGF2R, ITGA2B, ITGA4, ITGA5, ITGAV, ITGB1, ITGB3, ITGB4, ITGB5,
ITGB6, KDR, LRP1, LRRC32, MAP2K1, MAPK1, MAPK3, MCAM, MMP2, MYC, NRP1, P2RY2, PLAUR, PTK2, PTTG1, RAC1, S100A4, SNCA, SPP1, TP53, VEGFA

Set: alphav
